Nipah virus encephalitis
Homo sapiens, Enrichr library Rare Diseases GeneRIF Gene Lists

Set type: genes associated with a disease
Resource: https://www.ncbi.nlm.nih.gov/gene/about-generif

Genes (12):
TRIM6, LGALS1, CXCL10, AP3B1, EFNB2, EFNB3, BST2, STAT2, MIR146A, CTSB, STAT1, IKBKE
